Organism: Danio rerio
Source: Gene Ontology annotations
Aspect: cellular component
Evidence codes: IBA biological aspect of ancestor; IEA electronic annotation

Genes annotated directly (1):
- nus1: part of, IEA; IBA

GO term: dehydrodolichyl diphosphate synthase complex
A protein complex which is capable of dehydrodolichyl diphosphate synthase activity.
Identifier: GO:1904423
Parent terms: is a polyprenyl diphosphate synthase complex
